Organism: Homo sapiens
Source: Enrichr library Elsevier Pathway Collection
Set type: genes taking part in a curated pathway
Resource: http://www.transgene.ru/disease-pathways/

Genes (51):
BAX, BLNK, CASP2, CASP3, CAT, CD247, CD4, CD40, CD79A, CD79B, CD8A, CTLA4, CXCL10, CXCL11, CXCL9, CXCR3, CYCS, ENO1, FAS, FASLG, ICAM1, IFNB1, IFNG, IFNGR1, IFNGR2,
IL18, IL18R1, IL2, IL4, JAK1, JAK2, LAT, LTA, LYN, MAPK14, PLCG1, PTPN22, PTPN6, RAG1, RAG2, RIPK1, SLC5A5, STAT1, STAT3, SYK, TG, TGFB1, TNF, TNFRSF10B, TPO,
ZAP70

Gene set: Hashimoto's Thyroiditis
